Organism: Mus musculus
Source: Alliance of Genome Resources disease annotations
Evidence codes: IEA electronic annotation

Associated genes (1):
- Cln3 (CLN3 lysosomal/endosomal transmembrane protein, battenin): implicated via orthology, IEA based on CLN3 (Hsa)

Disease: retinitis pigmentosa 101
A retinitis pigmentosa charaterized by macular edema, mild intraretinal pigment migration, and eventual widespread retinal atrophy that has material basis in compound heterozygous or homozygous mutation in the CLN3 gene on chromosome 16p12.
Identifier: DOID:0061299
Synonyms: RP101
Parent terms: is a autosomal recessive disease; is a retinitis pigmentosa
